# peroxisome organization

Organism: Arabidopsis thaliana
Source: Gene Ontology annotations
Aspect: biological process
Evidence codes: IBA biological aspect of ancestor; IEA electronic annotation; IMP mutant phenotype

A process that is carried out at the cellular level which results in the assembly, arrangement of constituent parts, or disassembly of a peroxisome. A peroxisome is a small, membrane-bounded organelle that uses dioxygen (O2) to oxidize organic molecules.

Genes annotated directly (22):
- PEX3-1 (peroxin 3-1): acts upstream of or within, IMP PMID:17478547 | involved in, IEA
- PEX3 (peroxin 3): acts upstream of or within, IMP PMID:17478547 | involved in, IEA
- TED3 (Pex2/Pex12 N-terminal domain-containing protein / zinc finger (C3HC4-type RING finger) family protein): acts upstream of or within, IMP PMID:12130786 | involved in, IEA
- PEX22 (peroxin 22): acts upstream of or within, IMP PMID:16272432 | involved in, IEA; IBA
- SSE1 (shrunken seed protein (SSE1)): acts upstream of or within, IMP PMID:15173561; IMP PMID:17478547 | involved in, IBA
- ABCD1 (peroxisomal ABC transporter 1): involved in, IBA
- PEX12 (peroxin-12): acts upstream of or within, IMP PMID:16113209 | involved in, IBA; IEA
- PEX11A (peroxin 11A): acts upstream of or within, IMP PMID:17478547
- PNC1 (peroxisomal adenine nucleotide carrier 1): involved in, IBA
- PEX19-2 (peroxin 19-2): acts upstream of or within, IMP PMID:17478547
- PEX19-1 (peroxin 19-1): acts upstream of or within, IMP PMID:17478547
- PEX11C (peroxin 11c): acts upstream of or within, IMP PMID:17478547
- PEX11B (peroxin 11B): acts upstream of or within, IMP PMID:17478547
- PEX11D (peroxin 11D): acts upstream of or within, IMP PMID:17478547
- PEX11E (peroxin 11E): acts upstream of or within, IMP PMID:17478547
- AT2G26230 (uricase / urate oxidase / nodulin 35): acts upstream of or within, IMP PMID:25052714
- PEX10 (peroxin 10): acts upstream of or within, IMP PMID:12883010 | involved in, IEA
- PMD1 (Tropomyosin-like protein): acts upstream of or within, IMP PMID:22147290
- PEX14 (peroxin 14): acts upstream of or within, IMP PMID:11060021
- PNC2 (peroxisomal adenine nucleotide carrier 2): involved in, IBA
- PEX1 (peroxisome 1): involved in, IEA
- PEX4 (peroxin4): acts upstream of or within, IMP PMID:16272432

Further genes annotated to more specific terms (14):
- PEX6 (peroxin 6)
- AT3G02400 (SMAD/FHA domain-containing protein)
- PEX5 (peroxin 5)
- LON2 (lon protease 2)
- DAL1 (E3 Ubiquitin ligase family protein)
- DRP3B (dynamin related protein)
- SNF4 (sucrose nonfermenting-like protein)
- PKT3 (peroxisomal 3-ketoacyl-CoA thiolase 3)
- BIGYIN (Tetratricopeptide repeat (TPR)-like superfamily protein)
- PEX13 (peroxin 13)
- DRP3A (dynamin-related protein 3A)
- PEX7 (peroxin 7)
- FIS1B (Tetratricopeptide repeat (TPR)-like superfamily protein)
- ARC5 (P-loop containing nucleoside triphosphate hydrolases superfamily protein)

Identifier: GO:0007031
Synonyms: peroxisome organisation
Parent terms: is a organelle organization
Child terms with annotated genes: glyoxysome organization (1); peroxisome fission (12); protein localization to peroxisome (16)
